Transcription factor: NFATC4 (nuclear factor of activated T cells 4)
Species: Homo sapiens
Database: ChEA3 tissue library, pancreas
Content: genes co-expressed with the factor in samples of this tissue

Co-expressed genes (300):
FHIP2B, PDLIM7, EXD3, ATG16L2, ARFGAP1, MIB2, DMPK, FCHSD1, FAM193B, CROCC, TCIRG1, LCAT, ZSWIM8, DENND6B, PLXNB1, LENG8, PACS2, APBB3, LMBR1L, CPT1B, THBS3, MAPK8IP3, CENPT, TTLL3, PHYKPL,
AP1G2, SH2B1, HDAC7, LZTS2, ANO8, WASH2P, TNFRSF25, ADAMTS13, HEXD, HDAC10, EML3, DOCK6, ACAP3, SIN3B, AGER, ARHGAP33, SLC25A29, LZTR1, ARRDC1, PCED1A, ENGASE, PNPLA7, TSC2, UBA7, TEAD3,
ACBD4, TNFRSF14, MAN2C1, ATG4B, ZMIZ2, RABL2A, JMJD7-PLA2G4B, INTS11, NCKAP5L, CHKB-CPT1B, DGKQ, KMT5C, TMEM259, TMEM198B, WASH6P, LIME1, MIGA2, CALCOCO1, SCNN1D, TNS2, WBP1, NPEPL1, RHOT2, GDPD3, RHPN1,
SAP25, PCSK7, TUBGCP6, RTEL1-TNFRSF6B, MLLT6, D2HGDH, CDK18, PPP1R12C, CDK5RAP3, MTMR9LP, CAPN10, SH3GL1P3, CRIPAK, GGA1, SH3GLB2, MYO15B, PLA2G6, CACNB3, MZF1, AHSA2P, OSBPL7, ANAPC2, ZNF276, STK36, PLXNA3,
RECQL5, SPPL2B, IRF3, SLC8B1, RP11-514P8.6, NBEAL2, CDK10, CLK2, PI4KAP2, MMP23B, ZBTB48, ANKRD13D, LMNTD2, DNAH1, SHROOM1, CICP14, PIGQ, IDUA, RHBDF2, DENND4B, SLC27A1, TEPSIN, OBSL1, FASTK, AGAP9,
TSHZ2, GSDMB, PPP1R16A, VPS9D1, NEIL1, INTS3, GABBR1, LRP1, CACNB1, SLC49A3, COL16A1, PILRB, MC1R, IL11RA, TBC1D17, EFEMP2, GSDMD, PRSS22, RGS12, ARHGEF17, UVSSA, ZSWIM4, GRK2, MAMDC4, SLC39A13,
SGSM3, ARAP3, ARHGEF25, RGL2, SNRNP70, FHOD1, PLK3, MICALL2, CFAP410, ZNF692, RP11-949J7.8, UBALD1, MAU2, CCDC88B, PHLDB1, CCDC57, SLC75A1, ZNF444, PLA2G4B, TYK2, TMC6, CLASRP, ABCD4, NRBP2, PIDD1,
AGAP3, TAF1C, TMEM86B, MROH7-TTC4, CDK3, TMEM175, KAT2A, ADAMTS10, SCRN2, CHKB, ARHGEF1, MRI1, INF2, ECHDC2, NUMBL, C1orf159, COQ8B, ADCY4, BTBD19, IL17RC, TAFAZZIN, BMP1, MXRA8, LY6G5B, TOP3B,
CHRD, GRAMD1A, PML, RABL2B, ANKS3, AGAP6, ALS2CL, PLEKHM1P1, NFKB2, AC145212.2, SGSM2, AGAP4, NBPF15, RASSF7, PLEKHH3, LRSAM1, STING1, SYTL1, RP4-800G7.2, KIFC2, MED15, CTBP1, CNKSR1, MAST2, RALGDS,
SYMPK, RP11-274B21.3, PICK1, ZNF513, ABCC10, SLC11A1, MED24, IL4R, DCAF5, DMWD, INPP5E, WASH7P, AKAP8L, ULK3, ACCS, PFKL, AGAP5, WDR13, MAP3K6, WDR90, PRRT2, NOXA1, BBS1, EME2, TMEM63A,
USP20, AC093838.4, MROH1, NISCH, PTOV1, PARP10, ABHD17A, DHRS1, FAM156B, CYBC1, PRKD2, DNM1, SBNO2, RFNG, GDPD5, FAAP100, TSPOAP1, NSUN5P1, PAPLN, DRD4, OGFR, SEMA4C, EGFL8, LAMB2, RIPK3,
PIP5K1C, TNK2, HDAC6, MIER2, HGS, POLL, NOTCH4, KMT2B, TECPR1, CUL9, PRPF40B, MYL5, ABCA7, ARHGEF16, LPAR2, POLM, COLQ, BRF1, SHC2, AEBP1, INPPL1, ARHGAP27, MMP25, EXOC3L4, SPSB3
